# multidrug resistance protein mediated transport pathway

Organism: Rattus norvegicus
Source: Rat Genome Database Pathway Ontology annotations
Evidence codes: ISS sequence or structural similarity

Genes annotated directly (1):
- Abcb4 (ATP binding cassette subfamily B member 4): ISS PMID:12433976

Identifier: PW:0000382
Parent terms: is a transport pathway for the elimination of drugs, endogenous or exogenous compounds and metabolites
